# xylosyl alpha-1,3-xylosyltransferase activity

Organism: Rattus norvegicus
Source: Gene Ontology annotations
Aspect: molecular function
Evidence codes: IBA biological aspect of ancestor; IEA electronic annotation; ISO sequence orthology

Catalyzes the reaction: UDP-alpha-D-xylose + [protein with EGF-like domain]-3-O-(alpha-D-xylosyl-(1->3)-beta-D-glucosyl)-L-serine = UDP + [protein with EGF-like domain]-3-O-(alpha-D-xylosyl-(1->3)-alpha-D-xylosyl-(1->3)-beta-D-glucosyl)-L-serine. The enzyme, found in animals and insects, is involved in the biosynthesis of the alpha-D-xylosyl-(1->3)-alpha-D-xylosyl-(1->3)- beta-D-glucosyl trisaccharide on epidermal growth factor-like (EGF- like) domains.

Genes annotated directly (1):
- Xxylt1 (xyloside xylosyltransferase 1): enables, IEA; IBA; ISO

Identifier: GO:0140560
Parent terms: is a UDP-xylosyltransferase activity
